Organism: Gallus gallus
Source: Gene Ontology annotations
Aspect: biological process
Evidence codes: IBA biological aspect of ancestor; IEA electronic annotation

Genes annotated directly (3):
- CENPS (centromere protein S): involved in, IBA; IEA
- FANCM (Fanconi anemia complementation group M): involved in, IEA
- SHOC1 (shortage in chiasmata 1): involved in, IEA; IBA

Genes annotated directly: involved in, IBA (10):
TOP2A, SLX4, RMI1, EME2, TOP2B, EME1, SNRNP200, A0A8V1A9M9, CENPX, ERCC4

GO term: resolution of meiotic recombination intermediates
The cleavage and rejoining of intermediates, such as Holliday junctions, formed during meiotic recombination to produce two intact molecules in which genetic material has been exchanged.
Identifier: GO:0000712
Parent terms: is a meiosis I cell cycle process; part of reciprocal meiotic recombination
